Gene set: TG(18:4(6Z,9Z,12Z,15Z)/18:0/22:5(7Z,10Z,13Z,16Z,19Z))
Species: Homo sapiens
Database: Harmonizome dataset HMDB Metabolites of Enzymes
Link: http://www.hmdb.ca/metabolites/HMDB55378
Set type: metabolite
Association: protein-metabolite associations by manual literature curation
Measurement: association by literature curation

Genes (34):
- LIPC (lipase C, hepatic type)
- MOGAT2 (monoacylglycerol O-acyltransferase 2)
- APOB (apolipoprotein B)
- APOC3 (apolipoprotein C3)
- DGAT2 (diacylglycerol O-acyltransferase 2)
- PNPLA4 (patatin like domain 4, phospholipase and triacylglycerol lipase)
- CEL (carboxyl ester lipase)
- PLB1 (phospholipase B1)
- APOE (apolipoprotein E)
- CETP (cholesteryl ester transfer protein)
- APOA5 (apolipoprotein A5)
- CPT2 (carnitine palmitoyltransferase 2)
- PNPLA3 (patatin like domain 3, 1-acylglycerol-3-phosphate O-acyltransferase)
- SLC27A1 (solute carrier family 27 member 1)
- LIPG (lipase G, endothelial type)
- MGLL (monoglyceride lipase)
- CES1 (carboxylesterase 1)
- LPL (lipoprotein lipase)
- MTTP (microsomal triglyceride transfer protein)
- CPT1B (carnitine palmitoyltransferase 1B)
- LIPE (lipase E, hormone sensitive type)
- LIPF (lipase F, gastric type)
- PNLIPRP1 (pancreatic lipase related protein 1)
- APOA1 (apolipoprotein A1)
- MOGAT1 (monoacylglycerol O-acyltransferase 1)
- LIPA (lipase A, lysosomal acid type)
- P4HB (prolyl 4-hydroxylase subunit beta)
- APOA4 (apolipoprotein A4)
- CPT1A (carnitine palmitoyltransferase 1A)
- PNLIP (pancreatic lipase)
- CD36 (CD36 molecule (CD36 blood group))
- DGAT1 (diacylglycerol O-acyltransferase 1)
- PNLIPRP2 (pancreatic lipase related protein 2 (gene/pseudogene))
- MOGAT3 (monoacylglycerol O-acyltransferase 3)
